# histone H4 reader activity

Organism: Caenorhabditis elegans
Source: Gene Ontology annotations
Aspect: molecular function
Evidence codes: IBA biological aspect of ancestor

A histone reader that specifically binds either to an unmodified histone H4 or a form modified by a post-translational modification on a specific residue. The most common PTMs on histones are methylation, acetylation and phosphorylation.

Genes annotated directly (1):
- tdrd-3 (Survival of motor neuron-related-splicing factor 30;Tudor domain-containing protein): enables, IBA

Further genes annotated to more specific terms (2):
- bet-1 (Bromodomain-containing protein bet-1)
- hsr-9 (Protein hsr-9)

Identifier: GO:0140008
Parent terms: is a histone reader activity
Child terms with annotated genes: histone H4K20me2 reader activity (1); histone H4K12ac reader activity (1); histone H4K5ac reader activity (1); histone H4K16ac reader activity (1); histone H4K8ac reader activity (1)
